# CHD2 (part 4 of 4)

Organism: Homo sapiens
Source: Harmonizome dataset ENCODE Transcription Factor Targets
Set type: transcription factor
Association: target gene-transcription factor associations by binding of transcription factor near transcription start site of gene
Measurement: transcription factor DNA-binding by ChIP-seq

chromodomain helicase DNA binding protein 2. The CHD family of proteins is characterized by the presence of chromo (chromatin organization modifier) domains and SNF2-related helicase/ATPase domains. CHD genes alter gene expression possibly by modification of chromatin structure thus altering access of the transcriptional apparatus to its chromosomal DNA template. Alternatively spliced transcript variants encoding distinct isoforms have been found for this gene. [provided by RefSeq, Jul 2008] (NCBI Entrez Gene Database, 1106)

Genes, continued:
MIR567, MIR568, MIR570, MIR573, MIR574, MIR583, MIR589, MIR591, MIR600, MIR603, MIR604, MIR611, MIR612, MIR614, MIR615, MIR618, MIR623, MIR629, MIR632, MIR636, MIR638, MIR639, MIR641, MIR646HG, MIR647,
MIR658, MIR659, MIR663A, MIR663B, MIR675, MIR7-2, MIR7-3, MIR7-3HG, MIR718, MIR759, MIR760, MIR762, MIR766, MIR770, MIR802, MIR9-1, MIR9-2, MIR9-3, MIR92A1, MIR92B, MIR93, MIR933, MIR935, MIR942, MIR96,
MIR99A, MIR99B, MIRLET7B, MIRLET7BHG, MIRLET7D, MIRLET7E, MIRLET7I, MIS12, MIS18A, MIS18BP1, MISO1, MISP, MITD1, MITF, MIX23, MIXL1, MKI67, MKKS, MKLN1, MKNK1, MKNK2, MKRN1, MKRN2, MKRN3, MKS1,
MKX, MLEC, MLF1, MLF2, MLH1, MLH3, MLIP, MLKL, MLLT1, MLLT10, MLLT10P1, MLLT11, MLLT3, MLLT6, MLNR, MLPH, MLST8, MLX, MLXIP, MLXIPL, MLYCD, MMAA, MMAB, MMACHC, MMADHC,
MMD, MMD2, MME, MMEL1, MMGT1, MMP11, MMP14, MMP15, MMP16, MMP17, MMP2, MMP23B, MMP24, MMP25, MMP28, MMP9, MMRN1, MMRN2, MMS19, MMS22L, MMUT, MN1, MNAT1, MND1, MNDA,
MNS1, MNT, MNX1, MOAP1, MOB1A, MOB1B, MOB2, MOB3A, MOB3B, MOB3C, MOB4, MOCOS, MOCS1, MOCS2, MOCS3, MOGAT1, MOGAT2, MOGAT3, MOGS, MOK, MON1A, MON1B, MON2, MORC1, MORC2,
MORC2-AS1, MORC3, MORC4, MORF4L1, MORF4L2, MORN1, MORN2, MORN4, MORN5, MOSMO, MOSPD1, MOSPD2, MOSPD3, MOV10, MOXD1, MPC1, MPC2, MPDU1, MPEG1, MPG, MPHOSPH10, MPHOSPH6, MPHOSPH8, MPHOSPH9, MPI,
MPLKIP, MPND, MPO, MPP1, MPP2, MPP3, MPPE1, MPPED2, MPRIP, MPST, MPV17, MPV17L, MPV17L2, MPZL1, MPZL2, MPZL3, MR1, MRAP2, MRAS, MRC2, MRE11, MREG, MRFAP1, MRFAP1L1, MRGBP,
MRGPRE, MRGPRG, MRGPRG-AS1, MRI1, MRM1, MRM2, MRNIP, MROH1, MROH6, MROH8, MRPL1, MRPL10, MRPL11, MRPL12, MRPL13, MRPL14, MRPL15, MRPL16, MRPL17, MRPL18, MRPL19, MRPL2, MRPL20, MRPL21, MRPL22,
MRPL23, MRPL23-AS1, MRPL24, MRPL27, MRPL28, MRPL3, MRPL30, MRPL32, MRPL33, MRPL34, MRPL35, MRPL36, MRPL37, MRPL38, MRPL39, MRPL4, MRPL40, MRPL41, MRPL42, MRPL43, MRPL44, MRPL45, MRPL45P2, MRPL46, MRPL47,
MRPL48, MRPL49, MRPL50, MRPL51, MRPL52, MRPL53, MRPL54, MRPL55, MRPL57, MRPL58, MRPL9, MRPS10, MRPS11, MRPS12, MRPS14, MRPS15, MRPS16, MRPS17, MRPS18A, MRPS18B, MRPS18C, MRPS2, MRPS21, MRPS22, MRPS23,
MRPS24, MRPS25, MRPS26, MRPS27, MRPS28, MRPS30, MRPS31, MRPS33, MRPS34, MRPS35, MRPS5, MRPS6, MRPS7, MRPS9, MRRF, MRS2, MRTFA, MRTFB, MRTO4, MS4A1, MS4A7, MSANTD2, MSANTD3, MSANTD4, MSC,
MSH2, MSH3, MSH4, MSH5, MSH6, MSI1, MSI2, MSL1, MSL2, MSL3, MSL3B, MSLN, MSLNL, MSMO1, MSN, MSRA, MSRB1, MSRB2, MSRB3, MST1, MST1P2, MST1R, MSTO1, MSTO2P, MSX1,
MSX2, MSX2P1, MT1A, MT1DP, MT1E, MT1F, MT1IP, MT1X, MT2A, MT3, MTA1, MTA2, MTA3, MTAP, MTARC1, MTARC2, MTBP, MTCH1, MTCH2, MTCL1, MTCP1, MTDH, MTERF1, MTERF2, MTERF3,
MTERF4, MTF1, MTF2, MTFMT, MTFP1, MTFR1, MTFR1L, MTFR2, MTG2, MTHFD1, MTHFD1L, MTHFD2, MTHFD2L, MTHFR, MTHFS, MTHFSD, MTIF2, MTIF3, MTM1, MTMR1, MTMR10, MTMR11, MTMR12, MTMR14, MTMR2,
MTMR3, MTMR4, MTMR6, MTMR7, MTMR8, MTMR9, MTMR9LP, MTNAP1, MTO1, MTOR, MTPAP, MTPN, MTR, MTRES1, MTRF1, MTRF1L, MTRFR, MTRR, MTSS1, MTSS2, MTTP, MTURN, MTUS1, MTVR2, MTX1,
MTX2, MTX3, MUC1, MUC13, MUC15, MUC17, MUC2, MUCL3, MUL1, MUM1, MUS81, MUTYH, MVB12A, MVB12B, MVD, MVK, MVP, MX1, MX2, MXD1, MXD3, MXD4, MXI1, MXRA7, MXRA8,
MYADM, MYADML2, MYB, MYBBP1A, MYBL1, MYBL2, MYBPC2, MYBPH, MYBPHL, MYC, MYCBP, MYCBP2, MYCBPAP, MYCL, MYCN, MYCNOS, MYD88, MYDGF, MYEF2, MYEOV, MYF6, MYG1, MYH10, MYH11, MYH14,
MYH16, MYH7, MYH7B, MYH9, MYL12A, MYL12B, MYL3, MYL4, MYL5, MYL6, MYL6B, MYL7, MYL9, MYLIP, MYLK, MYLK-AS1, MYNN, MYO10, MYO15A, MYO15B, MYO18A, MYO18B, MYO19, MYO1B, MYO1C,
MYO1D, MYO1E, MYO1F, MYO1G, MYO1H, MYO3A, MYO3B, MYO5A, MYO5B, MYO5C, MYO6, MYO7A, MYO9A, MYO9B, MYOCD, MYOD1, MYOF, MYOM3, MYORG, MYOZ3, MYPN, MYPOP, MYRF, MYRF-AS1, MYRIP,
MYSM1, MYZAP, MZB1, MZF1, MZT1, MZT2A, MZT2B, N4BP1, N4BP2, N4BP2L1, N4BP2L2, N4BP3, NAA10, NAA11, NAA15, NAA16, NAA20, NAA25, NAA30, NAA35, NAA38, NAA40, NAA50, NAA60, NAA80,
NAAA, NAALAD2, NAB1, NAB2, NABP1, NABP2, NACA, NACAD, NACC1, NACC2, NADK, NADK2, NADSYN1, NAE1, NAF1, NAGA, NAGK, NAGLU, NAGPA, NAGS, NAIF1, NALCN, NALF1, NALF2, NAMPT,
NANOG, NANOS1, NANOS2, NANP, NANS, NAP1L1, NAP1L2, NAP1L3, NAP1L4, NAP1L5, NAP1L6P, NAPA, NAPB, NAPEPLD, NAPG, NAPRT, NAPSA, NAPSB, NARF, NARS1, NARS2, NASP, NAT10, NAT14, NAT8,
NAT9, NATD1, NAV1, NAV2-AS4, NAXD, NAXE, NBAS, NBEA, NBEAL1, NBEAL2, NBL1, NBN, NBPF1, NBPF11, NBPF15, NBPF3, NBR1, NBR2, NCALD, NCAM1, NCAM2, NCAN, NCAPD2, NCAPD3, NCAPG,
NCAPG2, NCAPH, NCAPH2, NCBP1, NCBP2, NCBP3, NCCRP1, NCDN, NCEH1, NCF1, NCF2, NCF4, NCK1, NCK2, NCKAP1, NCKAP1L, NCKAP5L, NCKIPSD, NCLN, NCMAP, NCOA2, NCOA3, NCOA4, NCOA5, NCOA6,
NCOA7, NCOR1, NCOR2, NCR2, NCR3LG1, NCS1, NCSTN, NDC1, NDC80, NDE1, NDEL1, NDFIP1, NDFIP2, NDN, NDNF, NDOR1, NDRG1, NDRG2, NDRG3, NDRG4, NDST2, NDST3, NDUFA1, NDUFA10, NDUFA11,
NDUFA12, NDUFA13, NDUFA2, NDUFA3, NDUFA5, NDUFA6, NDUFA7, NDUFA8, NDUFA9, NDUFAB1, NDUFAF1, NDUFAF2, NDUFAF3, NDUFAF4, NDUFAF5, NDUFAF6, NDUFAF7, NDUFAF8, NDUFB1, NDUFB10, NDUFB11, NDUFB2, NDUFB3, NDUFB4, NDUFB5,
NDUFB6, NDUFB7, NDUFB8, NDUFB9, NDUFC1, NDUFC2, NDUFC2-KCTD14, NDUFS1, NDUFS2, NDUFS3, NDUFS4, NDUFS5, NDUFS6, NDUFS7, NDUFS8, NDUFV1, NDUFV2, NDUFV3, NEAT1, NEBL, NECAB1, NECAB2, NECAB3, NECAP1, NECAP2,
NEDD1, NEDD4, NEDD4L, NEDD8, NEDD8-MDP1, NEDD9, NEFH, NEFL, NEFM, NEGR1, NEIL1, NEIL2, NEIL3, NEK1, NEK10, NEK11, NEK2, NEK3, NEK4, NEK5, NEK6, NEK7, NEK8, NEK9, NELFA,
NELFB, NELFCD, NELFE, NEMF, NENF, NEO1, NES, NET1, NETO2, NEU1, NEU3, NEU4, NEURL1B, NEURL2, NEURL3, NEURL4, NEUROD1, NEUROG1, NEUROG2, NEUROG3, NEXMIF, NEXN, NF1, NF2, NFAM1,
NFASC, NFAT5, NFATC1, NFATC2, NFATC2IP, NFATC3, NFATC4, NFE2, NFE2L1, NFE2L2, NFE2L3, NFIA, NFIC, NFIL3, NFKB1, NFKB2, NFKBIA, NFKBIB, NFKBID, NFKBIE, NFKBIL1, NFKBIZ, NFRKB, NFS1, NFU1,
NFX1, NFXL1, NFYA, NFYB, NFYC, NGDN, NGEF, NGF, NGLY1, NGRN, NHEJ1, NHLH2, NHLRC1, NHLRC2, NHLRC3, NHLRC4, NHP2, NHS, NHSL1, NHSL1-AS1, NHSL2, NHSL3, NIBAN1, NIBAN2, NIBAN3,
NICN1, NICOL1, NID1, NID2, NIF3L1, NIFK, NIM1K, NIN, NINJ1, NINL, NIP7, NIPA1, NIPA2, NIPAL1, NIPAL2, NIPAL3, NIPBL, NIPSNAP1, NIPSNAP2, NIPSNAP3A, NIPSNAP3B, NISCH, NIT1, NIT2, NKAIN1,
NKAIN2, NKAIN3, NKAIN4, NKAP, NKAPD1, NKAPP1, NKD1, NKD2, NKG7, NKIRAS1, NKIRAS2, NKPD1, NKRF, NKTR, NKX1-2, NKX2-1, NKX2-2, NKX2-4, NKX2-6, NKX3-1, NKX3-2, NKX6-1, NLE1, NLGN1, NLGN2,
NLGN3, NLGN4X, NLK, NLN, NLRC3, NLRC4, NLRP1, NLRP14, NLRP3, NLRX1, NMB, NMBR, NMD3, NME1, NME1-NME2, NME2, NME3, NME4, NME5, NME6, NME7, NME9, NMI, NMNAT1, NMNAT2,
NMNAT3, NMRAL1, NMRAL2P, NMRK1, NMRK2, NMS, NMT1, NMT2, NMU, NMUR1, NNAT, NNMT, NNT, NOA1, NOB1, NOC2L, NOC3L, NOC4L, NOCT, NOD1, NOD2, NODAL, NOG, NOL10, NOL11,
NOL12, NOL3, NOL4, NOL4L, NOL6, NOL7, NOL8, NOL9, NOLC1, NOM1, NOMO3, NONO, NOP10, NOP14, NOP14-AS1, NOP16, NOP2, NOP53, NOP56, NOP58, NOP9, NOPCHAP1, NOS1, NOS1AP, NOS3,
NOSIP, NOSTRIN, NOTCH1, NOTCH2, NOTCH2NLA, NOTCH3, NOTUM, NOVA1, NOVA2, NOX1, NOXA1, NOXO1, NPAS2, NPAS3, NPAS4, NPAT, NPB, NPBWR1, NPBWR2, NPC1, NPC1L1, NPC2, NPDC1, NPEPPS, NPFF,
NPFFR1, NPHP1, NPHP3, NPHP3-ACAD11, NPHP3-AS1, NPHP4, NPHS1, NPL, NPLOC4, NPM1, NPM2, NPM3, NPPA-AS1, NPPB, NPPC, NPR1, NPR2, NPR3, NPRL2, NPRL3, NPTN, NPTX1, NPTX2, NPTXR, NPY,
NPY1R, NPY2R, NQO1, NQO2, NR0B2, NR1D1, NR1D2, NR1H2, NR1H3, NR1I3, NR2C1, NR2C2, NR2C2AP, NR2E1, NR2F1, NR2F2, NR2F6, NR3C1, NR3C2, NR4A1, NR4A2, NR4A3, NR5A1, NR5A2, NR6A1,
NRARP, NRAS, NRBF2, NRBP1, NRBP2, NRCAM, NRDC, NRDE2, NREP, NRF1, NRG1, NRG2, NRG3, NRGN, NRIP1, NRIP2, NRIP3, NRK, NRM, NRN1, NRN1L, NRON, NRP1, NRP2, NRROS,
NRSN1, NRSN2, NRXN1, NRXN2, NSA2, NSD1, NSDHL, NSFL1C, NSG1, NSG2, NSL1, NSMAF, NSMCE1, NSMCE2, NSMCE3, NSMCE4A, NSMF, NSRP1, NSUN2, NSUN3, NSUN4, NSUN5, NSUN6, NSUN7, NT5C,
NT5C1A, NT5C2, NT5C3A, NT5C3B, NT5DC1, NT5DC2, NT5DC3, NT5E, NT5M, NTAN1, NTF3, NTHL1, NTMT1, NTMT2, NTN1, NTN3, NTN4, NTN5, NTNG1, NTPCR, NTRK1, NTRK2, NTRK3, NTSR2, NUAK1,
NUAK2, NUB1, NUBP1, NUBP2, NUBPL, NUCB1, NUCB2, NUCKS1, NUCLEOLIN, NUDC, NUDCD1, NUDCD2, NUDCD3, NUDT1, NUDT11, NUDT12, NUDT13, NUDT14, NUDT15, NUDT16, NUDT16L1, NUDT16L2P, NUDT17, NUDT18, NUDT19,
NUDT2, NUDT21, NUDT22, NUDT3, NUDT4, NUDT4B, NUDT5, NUDT6, NUDT7, NUDT8, NUDT9, NUF2, NUFIP1, NUFIP2, NUMA1, NUMB, NUMBL, NUP107, NUP133, NUP153, NUP155, NUP160, NUP188, NUP205, NUP210,
NUP210L, NUP214, NUP35, NUP37, NUP42, NUP43, NUP50, NUP54, NUP58, NUP62, NUP62CL, NUP85, NUP88, NUP93, NUP98, NUPR1, NUS1, NUSAP1, NUTF2, NVL, NWD1, NWD2, NXF1, NXN, NXNL2,
NXPE3, NXPH1, NXPH2, NXPH3, NXPH4, NXT1, NXT2, NYAP1, NYNRIN, OAF, OARD1, OAS1, OAS2, OAS3, OAT, OAZ1, OAZ2, OAZ3, OBP2A, OBSL1, OC90, OCA2, OCEL1, OCIAD1, OCIAD2,
OCLN, OCM, OCRL, ODAD1, ODAD2, ODAD3, ODC1, ODF2, ODF2L, ODR4, OFD1, OGA, OGDH, OGDHL, OGFOD1, OGFOD2, OGFOD3, OGFR, OGFRL1, OGG1, OGT, OIP5, OIP5-AS1, OLA1, OLFM1,
OLFM2, OLFM3, OLFM4, OLFML2A, OLFML2B, OLFML3, OLIG1, OLIG2, OLMALINC, OLR1, OMA1, ONECUT1, ONECUT2, OPA1, OPA3, OPCML, OPHN1, OPLAH, OPN1SW, OPN3, OPRL1, OPRM1, OPTC, OPTN, OR13C2,
OR13J1, OR1L8, OR2A14, OR2F1, OR2L13, OR2T1, OR4C3, OR4D1, OR4D5, OR51B5, OR51E1, OR52A5, OR52D1, OR5B21, OR6W1P, OR7E91P, ORAI1, ORAI2, ORAI3, ORC1, ORC2, ORC3, ORC4, ORC5, ORC6,
ORM1, ORMDL1, ORMDL2, ORMDL3, OS9, OSBP, OSBP2, OSBPL10, OSBPL11, OSBPL1A, OSBPL2, OSBPL3, OSBPL5, OSBPL6, OSBPL7, OSBPL8, OSBPL9, OSCAR, OSCP1, OSER1, OSGEP, OSGEPL1, OSGIN1, OSGIN2, OSM,
OSMR, OSR2, OST4, OSTC, OSTCP1, OSTF1, OSTM1, OTOAP1, OTOF, OTOP2, OTP, OTUB1, OTUB2, OTUD1, OTUD3, OTUD4, OTUD5, OTUD6A, OTUD6B, OTUD7B, OTULIN, OTULINL, OTX1, OTX2, OTX2-AS1,
OVCA2, OVGP1, OVOL1, OVOL2, OXA1L, OXCT1, OXLD1, OXNAD1, OXR1, OXSM, OXSR1, OXT, OXTR, P2RX1, P2RX3, P2RX4, P2RX5, P2RX5-TAX1BP3, P2RX6, P2RX6P, P2RX7, P2RY1, P2RY10, P2RY11, P2RY13,
P2RY2, P2RY8, P3H1, P3H2, P3H3, P3H4, P4HA1, P4HA2, P4HA3, P4HB, P4HTM, PA2G4, PA2G4P4, PAAF1, PABIR1, PABIR2, PABIR3, PABPC1, PABPC1L, PABPC4, PABPC4L, PABPC5, PABPN1, PACRG, PACRGL,
PACS1, PACS2, PACSIN1, PACSIN2, PACSIN3, PADI2, PADI3, PAF1, PAFAH1B1, PAFAH1B2, PAFAH1B3, PAFAH2, PAG1, PAGE4, PAGR1, PAH, PAICS, PAIP1, PAIP2, PAIP2B, PAK1, PAK1IP1, PAK2, PAK4, PAK5,
PAK6, PAK6-AS1, PALB2, PALD1, PALM, PALM2AKAP2, PALM3, PALMD, PALS1, PALS2, PAM, PAM16, PAMR1, PAN2, PAN3, PAN3-AS1, PANK1, PANK2, PANK3, PANK4, PANX1, PAPLN, PAPOLA, PAPOLG, PAPPA,
PAPSS1, PAPSS2, PAQR3, PAQR4, PAQR5, PAQR6, PAQR8, PAQR9, PARD3, PARD3B, PARD6A, PARD6B, PARD6G, PARG, PARK7, PARL, PARM1, PARN, PARP1, PARP10, PARP11, PARP12, PARP14, PARP15, PARP16,
PARP2, PARP3, PARP4, PARP6, PARP8, PARP9, PARPBP, PARS2, PARVA, PARVG, PASD1, PASK, PATJ, PATL1, PATZ1, PAWR, PAX2, PAX5, PAX6, PAX6-AS1, PAX7, PAX9, PAXBP1, PAXBP1-AS1, PAXIP1,
PAXX, PBDC1, PBK, PBLD, PBRM1, PBX1, PBX2, PBX3, PBX4, PBXIP1, PC, PCBD1, PCBD2, PCBP1, PCBP1-AS1, PCBP2, PCBP4, PCCA, PCCB, PCDH1, PCDH10, PCDH11X, PCDH12, PCDH17, PCDH18,
PCDH20, PCDH7, PCDH8, PCDH9, PCDHA12, PCDHA4, PCDHAC1, PCDHAC2, PCDHB3, PCDHB5, PCDHGA1, PCDHGA10, PCDHGA11, PCDHGA4, PCDHGB6, PCDHGB7, PCDHGC3, PCDHGC4, PCED1A, PCED1B, PCF11, PCGF1, PCGF2, PCGF3, PCGF5,
PCGF6, PCID2, PCIF1, PCK1, PCK2, PCLAF, PCLO, PCM1, PCMT1, PCMTD1, PCMTD2, PCNA, PCNA-AS1, PCNP, PCNT, PCNX1, PCNX2, PCNX3, PCNX4, PCOLCE, PCOLCE2, PCOTH, PCP2, PCP4, PCP4L1,
PCSK1, PCSK2, PCSK4, PCSK5, PCSK7, PCSK9, PCTP, PCYOX1, PCYOX1L, PCYT1A, PCYT2, PDAP1, PDC, PDCD1, PDCD10, PDCD11, PDCD1LG2, PDCD2, PDCD2L, PDCD4, PDCD5, PDCD6, PDCD6IP, PDCD7, PDCL,
PDCL2, PDCL3, PDE10A, PDE11A, PDE12, PDE1C, PDE2A, PDE3A, PDE3B, PDE4A, PDE4B, PDE4DIP, PDE5A, PDE6B, PDE6D, PDE7A, PDE7B, PDE8A, PDE8B, PDE9A, PDF, PDGFA, PDGFB, PDGFC, PDGFD,
PDGFRA, PDGFRB, PDGFRL, PDHA1, PDHB, PDHX, PDIA3, PDIA4, PDIA5, PDIA6, PDIK1L, PDILT, PDK1, PDK2, PDK3, PDK4, PDLIM1, PDLIM2, PDLIM3, PDLIM4, PDLIM5, PDLIM7, PDP1, PDP2, PDPK1,
PDPR, PDRG1, PDS5A, PDS5B, PDSS1, PDSS2, PDX1, PDXDC1, PDXDC2P-NPIPB14P, PDXK, PDXP, PDZD11, PDZD4, PDZD7, PDZD8, PDZD9, PDZK1, PDZK1IP1, PDZRN3, PDZRN4, PEA15, PEAK1, PEAK3, PEAR1, PEBP1,
PECR, PEF1, PEG10, PEG3, PEG3-AS1, PELI1, PELI2, PELI3, PELO, PELP1, PEMT, PENK, PEPD, PER1, PER2, PER3, PERP, PES1, PET100, PET117, PEX1, PEX10, PEX11A, PEX11B, PEX11G,
PEX12, PEX13, PEX14, PEX16, PEX19, PEX2, PEX26, PEX3, PEX39, PEX5, PEX5L, PEX6, PEX7, PF4, PFAS, PFDN1, PFDN2, PFDN4, PFDN5, PFDN6, PFKFB1, PFKFB2, PFKFB3, PFKFB4, PFKL,
PFKM, PFKP, PFN1, PFN2, PFN4, PGAM1, PGAM2, PGAM5, PGAP1, PGAP2, PGAP3, PGBD1, PGBD3, PGBD4, PGC, PGCKA1, PGD, PGF, PGGHG, PGGT1B, PGK1, PGK2, PGLS, PGM1, PGM2,
PGM2L1, PGM3, PGM5, PGP, PGPEP1, PGR, PGRMC1, PGRMC2, PGS1, PHACTR4, PHAF1, PHAX, PHB1, PHB2, PHC1, PHC3, PHETA1, PHETA2, PHF1, PHF10, PHF11, PHF12, PHF13, PHF14, PHF19,
PHF2, PHF20, PHF20L1, PHF21A, PHF21B, PHF23, PHF2P1, PHF5A, PHF6, PHF7, PHF8, PHGDH, PHIP, PHKA1, PHKA2, PHKB, PHKG1, PHKG2, PHLDA1, PHLDA2, PHLDA3, PHLDB1, PHLDB3, PHLPP1, PHOSPHO1,
PHOSPHO2, PHOSPHO2-KLHL23, PHPT1, PHRF1, PHTF1, PHTF2, PHYH, PHYHD1, PHYHIP, PHYHIPL, PHYKPL, PI3, PI4K2A, PI4K2B, PI4KA, PI4KB, PIAS1, PIAS2, PIAS3, PIAS4, PIBF1, PICALM, PICK1, PICSAR, PIDD1,
PIERCE1, PIEZO1, PIEZO2, PIF1, PIGA, PIGB, PIGC, PIGF, PIGG, PIGH, PIGK, PIGL, PIGM, PIGN, PIGO, PIGP, PIGQ, PIGS, PIGT, PIGU, PIGV, PIGW, PIGX, PIGY, PIGZ,
PIH1D1, PIH1D2, PIK3AP1, PIK3C2A, PIK3C2B, PIK3C3, PIK3CA, PIK3CD, PIK3CD-AS1, PIK3CG, PIK3IP1, PIK3R1, PIK3R2, PIK3R3, PIK3R4, PIK3R5, PIK3R6, PIKFYVE, PILRA, PILRB, PIM1, PIM2, PIM3, PIMREG, PIN1,
PIN4, PINK1, PINX1, PIP4K2A, PIP4K2B, PIP4K2C, PIP5K1A, PIP5K1B, PIP5K1C, PIP5KL1, PIPOX, PIR, PIR-FIGF, PISD, PITHD1, PITPNA, PITPNB, PITPNC1, PITPNM1, PITPNM3, PITRM1, PITX1, PITX2, PITX3, PIWIL2,
PIWIL4, PJA1, PJA2, PJVK, PKD1, PKD2, PKD2L2, PKDCC, PKDREJ, PKHD1L1, PKIA, PKIB, PKIG, PKLR, PKM, PKMYT1, PKN1, PKN2, PKN3, PKNOX1, PKNOX2, PKP1, PKP2, PKP3, PKP4,
PLA1A, PLA2G10, PLA2G12A, PLA2G12B, PLA2G15, PLA2G2D, PLA2G2E, PLA2G3, PLA2G4B, PLA2G4C, PLA2G4D, PLA2G4E, PLA2G4F, PLA2G6, PLA2G7, PLA2R1, PLAA, PLAAT1, PLAAT3, PLAC8, PLAC9, PLAG1, PLAGL1, PLAGL2, PLAT,
PLAU, PLAUR, PLBD1, PLBD2, PLCB1, PLCB2, PLCB3, PLCB4, PLCD1, PLCD3, PLCD4, PLCG1, PLCG2, PLCL1, PLCL2, PLCXD1, PLCXD2, PLCXD3, PLD1, PLD2, PLD3, PLD4, PLD5, PLD6, PLEC,
PLEK, PLEK2, PLEKHA1, PLEKHA2, PLEKHA3, PLEKHA4, PLEKHA5, PLEKHA7, PLEKHA8, PLEKHA8P1, PLEKHB1, PLEKHB2, PLEKHD1, PLEKHF1, PLEKHF2, PLEKHG1, PLEKHG2, PLEKHG3, PLEKHG4, PLEKHG5, PLEKHG6, PLEKHH1, PLEKHH2, PLEKHH3, PLEKHJ1,
PLEKHM2, PLEKHM3, PLEKHN1, PLEKHO1, PLEKHO2, PLGRKT, PLIN1, PLIN2, PLIN3, PLIN4, PLIN5, PLK1, PLK2, PLK3, PLK4, PLLP, PLOD1, PLOD2, PLOD3, PLP2, PLPBP, PLPP1, PLPP2, PLPP3, PLPP5,
PLPP6, PLPPR1, PLPPR2, PLPPR3, PLPPR4, PLPPR5, PLRG1, PLS1, PLS3, PLSCR1, PLSCR2, PLSCR3, PLSCR4, PLTP, PLXDC1, PLXDC2, PLXNA1, PLXNA2, PLXNA3, PLXNA4, PLXNB1, PLXNB2, PLXNB3, PLXNC1, PLXND1,
PM20D2, PMAIP1, PMCH, PMEL, PMEPA1, PMF1, PMF1-BGLAP, PMFBP1, PML, PMM1, PMM2, PMPCA, PMPCB, PMS1, PMS2, PMS2P1, PMS2P3, PMS2P4, PMS2P5, PMVK, PNISR, PNKD, PNKP, PNLDC1, PNMA1,
PNMA8A, PNMT, PNN, PNO1, PNP, PNPLA1, PNPLA2, PNPLA3, PNPLA4, PNPLA5, PNPLA6, PNPLA7, PNPLA8, PNPO, PNPT1, PNRC1, PNRC2, POC1A, POC1B, POC1B-GALNT4, POC5, PODNL1, PODXL, PODXL2, POF1B,
POFUT1, POFUT2, POFUT3, POFUT4, POGK, POGLUT1, POGLUT2, POGLUT3, POGZ, POLA1, POLA2, POLB, POLD1, POLD2, POLD3, POLD4, POLDIP2, POLDIP3, POLE, POLE2, POLE3, POLE4, POLG, POLG2, POLH,
POLI, POLK, POLL, POLM, POLQ, POLR1A, POLR1B, POLR1C, POLR1D, POLR1E, POLR1G, POLR2A, POLR2B, POLR2C, POLR2D, POLR2E, POLR2F, POLR2G, POLR2H, POLR2I, POLR2J3, POLR2J4, POLR2K, POLR2L, POLR2M,
POLR3A, POLR3B, POLR3C, POLR3D, POLR3E, POLR3F, POLR3G, POLR3GL, POLR3H, POLR3K, POLRMT, POM121, POM121C, POM121L2, POMC, POMGNT1, POMGNT2, POMK, POMP, POMT1, POMT2, PON2, PON3, POP1, POP4,
POP5, POP7, POPDC1, POPDC1-AS1, POPDC3, POR, PORCN, POT1, POU2AF1, POU2AF3, POU2F1, POU2F2, POU2F3, POU3F1, POU3F2, POU3F3, POU3F4, POU4F1, POU4F2, POU4F3, POU6F1, POU6F2, PP12613, PPA1, PPA2,
PPAN, PPAN-P2RY11, PPARA, PPARD, PPARG, PPARGC1A, PPARGC1B, PPAT, PPBPP2, PPCDC, PPCS, PPDPF, PPFIA1, PPFIA3, PPFIA4, PPFIBP1, PPFIBP2, PPHLN1, PPIA, PPIB, PPIC, PPID, PPIE, PPIEL, PPIF,
PPIG, PPIH, PPIL1, PPIL2, PPIL3, PPIL4, PPIL6, PPIP5K2, PPL, PPM1A, PPM1B, PPM1D, PPM1F, PPM1G, PPM1H, PPM1J, PPM1K, PPM1L, PPM1M, PPM1N, PPME1, PPOX, PPP1CA, PPP1CB, PPP1CC,
PPP1R10, PPP1R11, PPP1R12A, PPP1R12B, PPP1R12C, PPP1R13B, PPP1R13L, PPP1R14A, PPP1R14B, PPP1R14C, PPP1R15A, PPP1R15B, PPP1R16A, PPP1R16B, PPP1R18, PPP1R1A, PPP1R1B, PPP1R2, PPP1R21, PPP1R26, PPP1R27, PPP1R35, PPP1R36, PPP1R37, PPP1R3B,
PPP1R3C, PPP1R3D, PPP1R3E, PPP1R3F, PPP1R3G, PPP1R42, PPP1R7, PPP1R8, PPP1R9A, PPP1R9B, PPP2CA, PPP2CB, PPP2R1A, PPP2R1B, PPP2R2A, PPP2R3A, PPP2R3B, PPP2R3C, PPP2R5A, PPP2R5B, PPP2R5C, PPP2R5D, PPP2R5E, PPP3CA, PPP3CA-DT,
PPP3CB, PPP3CC, PPP3R1, PPP4C, PPP4R1, PPP4R1L, PPP4R2, PPP4R4, PPP5C, PPP6C, PPP6R1, PPP6R2, PPP6R3, PPRC1, PPT1, PPTC7, PPWD1, PQBP1, PRADC1, PRAF2, PRAME, PRAMEF8, PRC1, PRCC, PRCD,
PRCP, PRDM1, PRDM10, PRDM10-DT, PRDM11, PRDM12, PRDM14, PRDM15, PRDM2, PRDM4, PRDM5, PRDM6, PRDM8, PRDM9, PRDX1, PRDX2, PRDX3, PRDX4, PRDX5, PRDX6, PREB, PRECSIT, PRELID1, PRELID2, PREP,
PREPL, PREX1, PREX2, PRF1, PRG3, PRH1-PRR4, PRICKLE1, PRICKLE2, PRICKLE3, PRICKLE4, PRIM1, PRIM2, PRIMPOL, PRKAA1, PRKAA2, PRKAB1, PRKAB2, PRKACA, PRKACB, PRKAG1, PRKAG2, PRKAG3, PRKAR1A, PRKAR1B, PRKAR2A,
PRKAR2B, PRKCA, PRKCB, PRKCD, PRKCE, PRKCG, PRKCH, PRKCI, PRKCQ, PRKCSH, PRKCZ, PRKD1, PRKD2, PRKDC, PRKG2, PRKN, PRKRA, PRKRIP1, PRKX, PRLHR, PRLR, PRM1, PRM3, PRMT1, PRMT2IP,
PRMT3, PRMT5, PRMT6, PRMT7, PRMT8, PRMT9, PRND, PRNP, PROB1, PROC, PROCA1, PROCR, PRODH, PROKR2, PROM1, PROP1, PRORP, PRORSD1P, PROS1, PROSER1, PROSER2, PROSER3, PROX1, PROZ, PRP4K,
PRPF18, PRPF19, PRPF3, PRPF31, PRPF38A, PRPF38B, PRPF39, PRPF4, PRPF40A, PRPF40B, PRPF6, PRPF8, PRPH, PRPS1, PRPS2, PRPSAP1, PRPSAP2, PRR11, PRR12, PRR13, PRR14, PRR14L, PRR15, PRR15L, PRR16,
PRR18, PRR19, PRR29, PRR3, PRR34, PRR35, PRR5, PRR5-ARHGAP8, PRR5L, PRR7, PRRC1, PRRC2A, PRRC2B, PRRC2C, PRRG1, PRRG2, PRRG3, PRRG4, PRRT1, PRRT2, PRRT3, PRRT4, PRRX1, PRRX2, PRSS12,
PRSS21, PRSS22, PRSS23, PRSS27, PRSS30P, PRSS33, PRSS35, PRSS36, PRSS41, PRSS48, PRSS50, PRSS55, PRSS56, PRSS8, PRTFDC1, PRTG, PRUNE1, PRUNE2, PRX, PRXL2A, PRXL2B, PRXL2C, PSAP, PSAPL1, PSAT1,
PSCA, PSD, PSD3, PSD4, PSEN1, PSEN2, PSENEN, PSIP1, PSKH1, PSKH2, PSMA1, PSMA2, PSMA3, PSMA3-AS1, PSMA4, PSMA5, PSMA6, PSMA7, PSMA8, PSMB1, PSMB10, PSMB2, PSMB3, PSMB4, PSMB5,
PSMB6, PSMB7, PSMB8, PSMB9, PSMC1, PSMC2, PSMC3, PSMC3IP, PSMC4, PSMC5, PSMC6, PSMD1, PSMD10, PSMD11, PSMD12, PSMD13, PSMD14, PSMD2, PSMD3, PSMD4, PSMD5, PSMD6, PSMD7, PSMD8, PSMD9,
PSME1, PSME2, PSME3, PSME3IP1, PSME4, PSMF1, PSMG1, PSMG2, PSMG3, PSMG4, PSORS1C2, PSPC1, PSPH, PSPN, PSRC1, PSTK, PSTPIP1, PSTPIP2, PTAFR, PTAR1, PTBP1, PTBP2, PTBP3, PTCD1, PTCD2,
PTCD3, PTCH1, PTCH2, PTCHD1, PTDSS1, PTDSS2, PTEN, PTER, PTGDR2, PTGDS, PTGER1, PTGER2, PTGER3, PTGER4, PTGES, PTGES2, PTGES3, PTGFRN, PTGIR, PTGIS, PTGR1, PTGR2, PTGS1, PTGS2, PTH1R,
PTH2, PTH2R, PTK2, PTK2B, PTK6, PTK7, PTMA, PTMS, PTN, PTOV1, PTP4A1, PTP4A2, PTPA, PTPDC1, PTPMT1, PTPN1, PTPN11, PTPN12, PTPN13, PTPN14, PTPN18, PTPN2, PTPN21, PTPN22, PTPN23,
PTPN3, PTPN4, PTPN5, PTPN6, PTPN7, PTPN9, PTPRA, PTPRCAP, PTPRD, PTPRE, PTPRF, PTPRG, PTPRH, PTPRJ, PTPRK, PTPRM, PTPRN, PUDP, PUM3, PVALEF, QNG1, QTMAN, RAB5IF, RADX, RAMAC,
RBIS, REDIC1, RELCH, RESF1, RETREG2, RETREG3, REX1BD, RFLNA, RFLNB, RHEX, RIDA, RIGI, RIMOC1, RIOX1, RIOX2, RIPOR1, RIPOR2, RIPOR3, RLIG1, RMC1, RMP64, RNF32-DT, RPP38-DT, RTL10, RTL6,
RTL8A, RTL8B, RTL8C, RTRAF, RUBCN, RUBCNL, RUMY1, RUMY2, RUMY4, RUSF1, S1PR3, SACK1A, SACK1B, SACK1D, SACK1E, SACK1F, SACK1G, SACK1H, SAMTOR, SANBR, SAXO4, SAXO6, SELENOH, SELENOI, SGF29,
SHFL, SHISAL2A, SHISAL2B, SHLD1, SHLD2, SHTN1, SINHCAF, SIRAL1, SIRAL2, SLC33A2, SLC49A3, SLC49A4, SLC60A2, SLC61A1, SLC66A1, SLC66A1LP, SLC66A2, SLC66A3, SLC67A2, SLC71A1, SLC71A2, SLC71A3P, SLC75A1, SLC9A3-OT1, SLEAR,
SLF1, SLF2, SLIRP-OT1, SLX9, SMIM26, SMIM29, SNHG28, SNHG29, SNHG32, SNORC, SNU13, SPACA9, SPACDR, SPEN-AS1, SPINDOC, SPMAP1, SPMIP3, SPMIP4, SPMIP5, SPOUT1, SPRING1, SRARP, STEEP1, STMP1, STN1,
STPG4, STUM, STYXL2, SVBP, TAFA3, TAFA4, TAMALIN, TASL, TASOR, TASOR2, TCIM, TEDC1, TEDC2, TEKTIP1, TENT2, TENT4A, TENT4B, TENT5A, TENT5B, TENT5C, TEPSIN, TERB1, TESMIN, THAP12, TIMCC,
TIMM29, TLCD3A, TLCD3B, TLE5, TLNRD1, TMEM121B, TMEM131L, TMEM250, TMEM266, TMEM267, TMEM268, TMEM272, TMEM273, TMEM277P, TMEM94, TMT1A, TMT1B, TNFRSF10A-DT, TOGARAM1, TOP6BL, TRAPPC14, TRIR, TRMO, TSLIG2, TSLIG3A,
TSLIG3B, TSLIG3C, TSPOAP1, TWNK, UQCC4, UQCC6, USF3, UTP25, UTP4, VCF1, VCF2, VIRMA, VMA22, VPS26C, VPS35L, VPS50, VSIR, WASHC2A, WASHC2C, WASHC3, WASHC4, WASHC5, WDCP, WDR97, WHRN,
XTBD1, YJU2, YJU2B, YWHAH-AS1, ZBED11, ZBED8L, ZFTA, ZFTRAF1, ZNF22-AS1, ZNF473CR, ZNF875, ZNG1A, ZNG1B, ZNG1C, ZNG1E, ZSWIM9

Link: http://www.ncbi.nlm.nih.gov/gene/1106
